Organism: Homo sapiens
Source: Enrichr library Rummagene signatures
Set type: gene sets mined from supplementary tables of open-access papers
Resource: https://rummagene.com/

Labelled up (131):
- GABARAPL3 (GABA type A receptor associated protein like 3 (pseudogene))
- ALPK3 (alpha kinase 3)
- FNIP2 (folliculin interacting protein 2)
- METTL1 (methyltransferase 1, tRNA methylguanosine)
- SLC3A2 (solute carrier family 3 member 2)
- KLHL40 (kelch like family member 40)
- SNN (stannin)
- TNFAIP3 (TNF alpha induced protein 3)
- TRIM38 (tripartite motif containing 38)
- PPTC7 (protein phosphatase targeting COQ7)
- MAFF (MAF bZIP transcription factor F)
- SH2B3 (SH2B adaptor protein 3)
- SDC4 (syndecan 4)
- IL6R (interleukin 6 receptor)
- IFRD1 (interferon related developmental regulator 1)
- AMPD3 (adenosine monophosphate deaminase 3)
- EEIG1 (estrogen-induced osteoclastogenesis regulator 1)
- MAP3K14 (mitogen-activated protein kinase kinase kinase 14)
- CNKSR2 (connector enhancer of kinase suppressor of Ras 2)
- EGR1 (early growth response 1)
- PCNT (pericentrin)
- PDK4 (pyruvate dehydrogenase kinase 4)
- SPTSSA (serine palmitoyltransferase small subunit A)
- SOCS7 (suppressor of cytokine signaling 7)
- SGK1 (serum/glucocorticoid regulated kinase 1)
- STRIP2 (striatin interacting protein 2)
- PDE4D (phosphodiesterase 4D)
- EIF2AK3 (eukaryotic translation initiation factor 2 alpha kinase 3)
- SGMS2 (sphingomyelin synthase 2)
- LRRC8B (leucine rich repeat containing 8 VRAC subunit B)
- CES3 (carboxylesterase 3)
- RETREG1 (reticulophagy regulator 1)
- SORT1 (sortilin 1)
- SLC15A4 (solute carrier family 15 member 4)
- RAB15 (RAB15, member RAS oncogene family)
- DUSP8 (dual specificity phosphatase 8)
- ASB5 (ankyrin repeat and SOCS box containing 5)
- GADD45A (growth arrest and DNA damage inducible alpha)
- ANGPTL2 (angiopoietin like 2)
- ETS2 (ETS proto-oncogene 2, transcription factor)
- ATP1B3 (ATPase Na+/K+ transporting subunit beta 3)
- SH3BP5 (SH3 domain binding protein 5)
- XIRP1 (xin actin binding repeat containing 1)
- ATP2B1 (ATPase plasma membrane Ca2+ transporting 1)
- CSPG4 (chondroitin sulfate proteoglycan 4)
- RUBCN (rubicon autophagy regulator)
- ACSL3 (acyl-CoA synthetase long chain family member 3)
- CEP170B (centrosomal protein 170B)
- IL1R1 (interleukin 1 receptor type 1)
- ARID5A (AT-rich interaction domain 5A)
- ANKRD1 (ankyrin repeat domain 1)
- SYNE1 (spectrin repeat containing nuclear envelope protein 1)
- ENAH (ENAH actin regulator)
- ERO1A (endoplasmic reticulum oxidoreductase 1 alpha)
- SIK1 (salt inducible kinase 1)
- TP63 (tumor protein p63)
- RICTOR (RPTOR independent companion of MTOR complex 2)
- PLPP1 (phospholipid phosphatase 1)
- TNFRSF12A (TNF receptor superfamily member 12A)
- MAFK (MAF bZIP transcription factor K)
- DOK7 (docking protein 7)
- DGKD (diacylglycerol kinase delta)
- CHST15 (carbohydrate sulfotransferase 15)
- PPP2R1B (protein phosphatase 2 scaffold subunit Abeta)
- SDCBP (syndecan binding protein)
- PMP22 (peripheral myelin protein 22)
- RRP12 (ribosomal RNA processing 12 homolog)
- GPSM2 (G protein signaling modulator 2)
- BMAL1 (basic helix-loop-helix ARNT like 1)
- KLHL34 (kelch like family member 34)
- SMC5 (structural maintenance of chromosomes 5)
- NFIL3 (nuclear factor, interleukin 3 regulated)
- KPNA1 (karyopherin subunit alpha 1)
- TGFB2 (transforming growth factor beta 2)
- CDKN1A (cyclin dependent kinase inhibitor 1A)
- SEC61A1 (SEC61 translocon subunit alpha 1)
- ARMCX1 (armadillo repeat containing X-linked 1)
- TMEM43 (transmembrane protein 43)
- RND3 (Rho family GTPase 3)
- VGLL2 (vestigial like family member 2)
- SYNJ2 (synaptojanin 2)
- TMEM140 (transmembrane protein 140)
- PPP1R27 (protein phosphatase 1 regulatory subunit 27)
- TNFRSF1B (TNF receptor superfamily member 1B)
- LONRF3 (LON peptidase N-terminal domain and ring finger 3)
- PRKAG2 (protein kinase AMP-activated non-catalytic subunit gamma 2)
- SOCS6 (suppressor of cytokine signaling 6)
- IL12RB2 (interleukin 12 receptor subunit beta 2)
- ZMIZ1 (zinc finger MIZ-type containing 1)
- OSBPL8 (oxysterol binding protein like 8)
- PANX1 (pannexin 1)
- SIK2 (salt inducible kinase 2)
- CD68 (CD68 molecule)
- RBM20 (RNA binding motif protein 20)
- AUTS2 (activator of transcription and developmental regulator AUTS2)
- KLHL29 (kelch like family member 29)
- HBEGF (heparin binding EGF like growth factor)
- ARVCF (ARVCF delta catenin family member)
- SLC7A1 (solute carrier family 7 member 1)
- MAST4 (microtubule associated serine/threonine kinase family member 4)
- PPARGC1A (PPARG coactivator 1 alpha)
- USP28 (ubiquitin specific peptidase 28)
- FAM110B (family with sequence similarity 110 member B)
- DIAPH1 (diaphanous related formin 1)
- CLCN5 (Cl-/H+ antiporter 5)
- KCNQ4 (potassium voltage-gated channel subfamily Q member 4)
- NEDD4 (NEDD4 E3 ubiquitin protein ligase)
- NFKB2 (nuclear factor kappa B subunit 2)
- CRY1 (cryptochrome circadian regulator 1)
- WIPF3 (WAS/WASL interacting protein family member 3)
- RALGAPA1 (Ral GTPase activating protein catalytic subunit alpha 1)
- THOC6 (THO complex subunit 6)
- SRSF10 (serine and arginine rich splicing factor 10)
- PVR (PVR cell adhesion molecule)
- CDC37L1 (cell division cycle 37 like 1, HSP90 cochaperone)
- ELN (elastin)
- ARHGAP17 (Rho GTPase activating protein 17)
- CRIM1 (cysteine rich transmembrane BMP regulator 1)
- ABHD2 (abhydrolase domain containing 2, acylglycerol lipase)
- NNMT (nicotinamide N-methyltransferase)
- COA7 (cytochrome c oxidase assembly factor 7)
- NT5DC3 (5'-nucleotidase domain containing 3)
- CCN1 (cellular communication network factor 1)
- NR4A3 (nuclear receptor subfamily 4 group A member 3)
- CPEB4 (cytoplasmic polyadenylation element binding protein 4)
- LIMS1 (LIM zinc finger domain containing 1)
- FNDC3B (fibronectin type III domain containing 3B)
- FMNL2 (formin like 2)
- ENDOD1 (endonuclease domain containing 1)
- RHBDF1 (rhomboid 5 homolog 1)
- GABARAPL1 (GABA type A receptor associated protein like 1)

Gene list: PMC6503873-aging-11-101904-s002.xlsx-Y Vs O CON-Common Up-regulated
Study: PMC6503873
